neuron projection
Homo sapiens, Harmonizome dataset GO Cellular Component Annotations 2025

A prolongation or process extending from a nerve cell, e.g. an axon or dendrite. (Gene Ontology, GO_0043005)

Link: http://amigo.geneontology.org/amigo/term/GO:0043005
Set type: cellular component
Association: gene-cellular component associations from curated gene annotations
Measurement: association by literature curation

Genes (561):
ABITRAM, ABL1, ACAD9, ACADM, ACTBL2, ACTG1, ACTL8, ADAM22, ADCY2, ADCY8, ADCYAP1, ADGRB1, ADGRL1, ADGRL3, ADORA1, ADORA3, AKAP5, ALCAM, ALDH1A1, ALS2, AMIGO1, ANK1, ANK2, ANK3, ANKRD27,
ANKS1A, APOD, APOE, APP, ARHGAP44, ARHGEF15, ARHGEF7, ATCAY, ATF4, ATOH7, ATP13A2, ATP1A3, ATP1A4, ATP7A, ATXN10, AVIL, AZIN2, BAG2, BBS2, BBS7, BDNF, BIN1, BNIP3, BOC, BRINP1,
BRINP2, BRINP3, BSG, BSN, C4A, C9orf72, CADM1, CALB1, CALB2, CALCR, CAMK2A, CAMK2B, CAMK2D, CAMK2G, CAPN2, CCR2, CCSAP, CD200, CD2AP, CDC42, CDH13, CDH2, CDK5, CDK5R1, CDK5R2,
CHL1, CHRFAM7A, CHRM1, CHRM2, CHRM3, CHRM4, CHRM5, CHRNA1, CHRNA10, CHRNA2, CHRNA3, CHRNA4, CHRNA5, CHRNA6, CHRNA9, CHRNB1, CHRNB2, CHRNB3, CHRNB4, CHRND, CHRNE, CHRNG, CIB1, CLASP1, CLDN11,
CLN3, CMKLR2, CNIH2, CNIH3, CNTF, CNTN1, CNTN2, CNTN3, CNTN4, CNTN5, CNTN6, CNTNAP2, COBL, COMT, CORIN, CPAMD8, CPEB1, CPEB2, CPEB3, CPEB4, CPNE6, CPT1C, CRHBP, CRHR1, CRHR2,
CRIPT, CTHRC1, CTNNA2, CX3CR1, CXADR, CYFIP1, CYFIP2, CYP46A1, DAB2IP, DBN1, DCTN1, DCX, DHX34, DHX36, DIP2B, DLG1, DNER, DNM2, DOCK7, DRD2, DRD4, DSCAM, DSCAML1, DST, DTNBP1,
DVL1, DYRK1A, ELAVL4, ELFN1, EMB, EPHA10, EPHA3, EPHA4, EPHA5, EPHA6, EPHA7, EPHA8, EPHB1, EPHB2, EPHB3, EPHB6, FAM107A, FARP1, FBXO7, FBXW11, FEZ2, FGF13, FMR1, FRMD7, FXR1,
FXR2, FYCO1, FYN, FZD4, GARS1, GCHFR, GHRL, GHSR, GIT1, GLRA1, GNA12, GPER1, GPHN, GPM6A, GPNMB, GPR149, GPR179, GPRIN1, GRIA1, GRIA2, GRIA4, GRIK3, GRIN2B, GRIN3A, GRM2,
GRM3, GRM5, GRM7, GSK3A, GSK3B, HAP1, HCN1, HCN2, HCN3, HCN4, HDAC6, HMCN2, HOMER1, HOMER2, HOMER3, HRH2, HRH3, HRH4, HSPG2, HTR1A, HTR1B, HTR1D, HTR1E, HTR1F, HTR2A,
HTR2B, HTR2C, HTR3A, HTR3B, HTR3C, HTR3D, HTR3E, HTR4, HTR5A, HTR6, HTR7, IFT20, IGF1R, IGHMBP2, IGSF9, IGSF9B, IL1RAPL1, INPP5A, INPP5B, INPP5J, INPP5K, INSR, INSRR, IQGAP1, KCNA1,
KCNA2, KCNA3, KCNA4, KCNB1, KCNB2, KCNC2, KCNC3, KCNE3, KCNK2, KCNN1, KCNN3, KCNN4, KIF13B, KIF17, KIF1A, KIF1B, KIF1C, KIF3B, KIRREL3, KLHL1, KLHL14, KNDC1, KPNA1, L1CAM, LDLRAP1,
LGALS12, LIMK1, LLGL1, LRP2, LRRK2, LRRTM1, LZTS1, MAGED4, MAGI2, MAP1B, MAP1S, MAP4, MAP6, MAP7, MAP7D2, MAP9, MAPK8, MAPK8IP3, MAPT, MARK1, MARK2, MARK3, MARK4, MCHR1, MCRS1,
MED12, METAP1, METAP2, MFAP3L, MICALL2, MLPH, MMP12, MPP2, MPP3, MPST, MTMR2, MUL1, MYO1D, MYO5A, MYOT, MYPN, NAPEPLD, NCAM1, NCAM2, NCDN, NCOA3, NEFH, NEFL, NEFM, NEXN,
NF1, NFASC, NGF, NLGN1, NLGN4X, NPBWR1, NPBWR2, NPFF, NPTN, NPY1R, NPY4R2, NPY5R, NR1D1, NRCAM, NRP1, NRP2, NRSN1, NRSN2, NSG1, NSG2, NSMF, NTF3, NTF4, NTRK1, NTRK2,
NTRK3, OCRL, OLFM1, OMP, OPRD1, OPRK1, OPRL1, OPRM1, P2RY1, PACRG, PAFAH1B1, PALLD, PALM, PARK7, PCLO, PCSK1, PCSK2, PDYN, PENK, PEX6, PGRMC1, PHAF1, PI4K2A, PICK1, PINK1,
PKN1, PLEKHG5, PLK2, PLPPR1, PNLIPRP2, PNOC, POTEE, POTEF, POTEI, POTEJ, PPP1R9A, PPP1R9B, PPP2R1A, PPT1, PRKAA1, PRKAA2, PRKCG, PRKN, PRLHR, PRNP, PRPH2, PRSS12, PSEN1, PTEN, PTGDR2,
PTGS1, PTGS2, PTK2B, PTK7, PTPRS, PTPRU, RAB13, RAB17, RAB27A, RAB39B, RAB3A, RAB5A, RACK1, RAPGEF2, RASGRF1, RBM3, RELN, RET, RGS11, RGS12, RGS14, RGS6, RGS7, RGS7BP, RGS8,
RGS9BP, RIC3, RIN3, RIPK2, RIT2, RNF40, RNF6, ROBO3, ROBO4, RORA, RPH3A, RPL28, RPS6, RTN1, RTN2, RTN3, RTN4, RTN4R, RTN4RL2, SACS, SAMD14, SARM1, SCGN, SCN10A, SCN11A,
SCN2A, SCN8A, SCN9A, SEMA3A, SEMA6A, SEPTIN14, SEPTIN4, SETX, SH2D3C, SHANK1, SHANK2, SHANK3, SHTN1, SKOR1, SLC12A2, SLC12A5, SLC17A6, SLC18A2, SLC1A1, SLC1A3, SLC30A3, SLC32A1, SLC38A7, SLC4A10, SLC4A8,
SLC5A7, SLC6A1, SLC6A2, SLC6A3, SLC6A4, SLC6A6, SLC8A1, SLC8A2, SLC8A3, SLC9A5, SLITRK2, SMN1, SMOX, SNAP25, SNCA, SORBS2, SPAST, SPG11, SPTBN4, SRCIN1, SSNA1, SSTR1, SSTR2, SSTR3, SSTR4,
SSTR5, STAT1, STAU1, STAU2, STMN1, STMN2, STMN3, STMN4, STRN, STRN3, STRN4, STX1A, STX3, SV2A, SYAP1, SYP, SYT1, SYT12, SYT13, SYT2, SYT4, SYT5, SYT7, SYT8, TAOK2,
TENM1, TENM2, TENM3, TENM4, TGFB2, TH, THY1, TMEM108, TMEM185A, TMEM222, TMEM266, TMIGD1, TMIGD2, TPH1, TPH2, TRAK1, TRAK2, TRAPPC4, TRIM9, TSC22D4, TUBB3, UBB, UCMA, UHMK1, UNC13A,
UNC80, USH1G, VAMP2, VAMP7, VIM, VSTM5, WFS1, ZFYVE27, ZNF385A, ZPR1, ZWINT
